# KLF1 (KLF transcription factor 1)

Organism: Homo sapiens
Source: ChEA3, GTEx co-expression library
Content: the 300 genes whose expression follows the factor's most closely across GTEx samples

Co-expressed genes (300):
EPB42 LYL1 TSPO2 HBM AHSP IFIT1B MFSD2B GATA1 TRIM58 HMBS SLC4A1 GYPA RHCE TRIM10 GYPB CR1L RHAG RHD GFI1B LINC00570 OR2W3 BPGM DCAF12 GYPC MPP1
ABCC13 RBM38 SPTA1 SLC25A39 RNF10 BLVRB OAZ1 ALAS2 SLC25A37 EIF2AK1 FKBP8 FBXO7 ADIPOR1 MARCHF8 R3HDM4 E2F2 CA3-AS1 HBD GYPE BCL2L1 OSBP2 HBA1 SIAH2 NPRL3 FECH
HPS1 GLRX5 SLFN14 CEBPE TCEANC HBA2 STRADB FAM117A OR51A7 TMCC2 TMEM86B IL40 SMIM1 MIMS2 MKRN1 NFE2 HBQ1 HBB CDC34 UBXN6 OR52A1 PGLYRP1 OR51J1 PRAM1 VSTM1
ASCC2 OR2T8 UBB C11orf40 HBZ PHOSPHO1 RNASEK CEACAM3 OR52E4 LINC00853 MAP2K3 OR56A3 GRAP2 OR52A5 RNASE2 TARM1 GP9 TAL1 OR52B4 GRK6 C9orf78 ATOSB HCST TANGO2 CEACAM21
PADI4 PSTPIP1 FCN1 DEDD2 UBA52 ARRB2 LST1 PF4 H2AC13 CDA SIGLEC5 WAS PCED1B-AS1 OR51S1 C19orf38 RNASE3 PPBP OR51B6 RAB44 TREML1 LINC00656 NSUN3 CCNDBP1 PILRA OR52Z1
OR51Q1 SH3BGRL3 CD300C RHOG H2BC11 UBALD2 NINJ2 OR52W1 AGO2 RGL4 CFP SHISAL2A ANKLE1 OSCAR OR51M1 AOAH BST1 PRSS57 NCF1B GPSM3 YPEL3 ERMAP BIN2 NCF4 SIGLEC7
CEACAM8 CNPPD1 TYROBP BPI NARF CLC CD300A NCF1C SNX20 RAC2 TBC1D25 APOBR VAV1 H3C4 SPNS3 CD300LF LY6G6F CD300LB LILRB3 RETN MPIG6B TAGAP SIGLEC14 NCF1 IL2RG
DOK2 GPX1 DPM2 OR52H1 TCP11L2 POC1B CLEC4A MS4A3 GPR141 PTCRA CDKN2D NCR1 LINC00937 H2BC4 RFXANK SPI1 TSPAN32 ITGAM LILRA2 OR52E2 ANXA2R ARHGAP9 FERMT3 MEFV RIN3
BMP2K ANKRD55 ZNF394 OR52M1 SIRPB1 SUPT4H1 TESC RELT TMIGD2 TREML3P RGS19 XPO7 OR51I2 PELATON FGD3 CD33 C1orf162 TREM1 MXD3 OR51F2 TBC1D10C LINC00528 CD3D DHRS13 OR52E8
ZBP1 FMNL1 CLK3 ITGB2-AS1 ADGRG3 OR56A4 MIIP LRRC25 ACAP1 ZNF346 GMIP SELPLG LILRA6 GUK1 RARA-AS1 CSF2RA LILRA1 C3orf86P JAML TMEM71 QTGAL CD244 SNORA58B RNA5S2 RNA5S3
RNA5S4 RNA5S5 RNA5S6 RNA5S7 RNA5S8 RNA5S10 RNA5S11 RNA5S12 RNA5S13 RNA5S14 RNA5S15 RNA5S16 AMIGO3 MIR548AB MIR4445 LINC02012 USP17L12 USP17L17 USP17L19 USP17L20 USP17L24 USP17L25 USP17L26 USP17L27 USP17L28
USP17L29 USP17L30 MIR548AG1 MIR548AE2 MIR3661 DCANP1 CTAGE15 MIR383 MIR2053 MIR30D MIR101-2 MIR4665 SNORD36C ARHGAP19-SLIT1 MIR5579 MIR4699 PRR20B PRR20C PRR20D SNORD115-18 MIR5583-1 MIR1270 ZNF321P MIR520B MIR517B
